Disease: Muenke syndrome
Species: Caenorhabditis elegans
Database: Alliance of Genome Resources disease annotations
Description: A craniosyntosis characterized by autosomal dominant inheritance, uni- or bicoronal synostosis, macrocephaly, midfacial hypoplasia, and developmental delay that has material basis in a pro250 to agr (P250R) heterozygous mutation in the FGFR3 gene on chromosome 4p16.3.
Identifier: DOID:0060703
Synonyms: FGFR3-associated coronal synostosis; FGFR3-related craniosynostosis; MNKES; Muenke nonsyndromic coronal craniosynostosis; syndrome of coronal craniosynostosis
Parent terms: is a autosomal dominant disease; is a syndrome; is a craniosynostosis
Evidence codes: IEA electronic annotation

Associated genes (1):
- egl-15 (Myoblast growth factor receptor egl-15;receptor protein-tyrosine kinase): implicated via orthology, IEA based on FGFR3 (Hsa), Fgfr3 (Mmu)
